Organism: Rattus norvegicus
Source: NCI-Nature Pathway Interaction Database, Enrichment Map gene sets
Note: members projected from human orthologs

Genes (30):
- Egf (epidermal growth factor)
- Egfr (epidermal growth factor receptor)
- Gab1 (GRB2-associated binding protein 1)
- Gnai1 (G protein subunit alpha i1)
- Gnai3 (G protein subunit alpha i3)
- Grb2 (growth factor receptor bound protein 2)
- Gsn (gelsolin)
- Hras (HRas proto-oncogene, GTPase)
- Kras (KRAS proto-oncogene, GTPase)
- Mapk1 (mitogen activated protein kinase 1)
- Mapk3 (mitogen activated protein kinase 3)
- Nck1 (NCK adaptor protein 1)
- Nck2 (NCK adaptor protein 2)
- Nras (NRAS proto-oncogene, GTPase)
- Pak1 (p21 (RAC1) activated kinase 1)
- Pik3cb (phosphatidylinositol-4,5-bisphosphate 3-kinase, catalytic subunit beta)
- Pik3r1 (phosphoinositide-3-kinase regulatory subunit 1)
- Pip5k1c (phosphatidylinositol-4-phosphate 5-kinase type 1 gamma)
- Plcg1 (phospholipase C, gamma 1)
- Ptk2 (protein tyrosine kinase 2)
- Ptpn1 (protein tyrosine phosphatase, non-receptor type 1)
- Ptpn11 (protein tyrosine phosphatase, non-receptor type 11)
- Ptpn6 (protein tyrosine phosphatase, non-receptor type 6)
- Rasa1 (RAS p21 protein activator 1)
- Shc1 (SHC adaptor protein 1)
- Sos1 (SOS Ras/Rac guanine nucleotide exchange factor 1)
- Src (SRC proto-oncogene, non-receptor tyrosine kinase)
- Stat1 (signal transducer and activator of transcription 1)
- Stat3 (signal transducer and activator of transcription 3)
- Tln1 (talin 1)

Pathway: EGF receptor (ErbB1) signaling pathway
